Charcot-Marie-Tooth disease axonal type 2L
Rattus norvegicus, Rat Genome Database disease ontology annotations

A Charcot-Marie-Tooth disease type 2 that has material basis in mutation in the HSPB8 gene.

Identifier: DOID:0110174
Synonyms: autosomal dominant Charcot-Marie-Tooth disease type 2L; axonal Charcot-Marie-Tooth disease, autosomal dominant, type 2L; axonal Charcot-Marie-Tooth neuropathy, type 2L; Charcot-Marie-Tooth disease, type 2L; CMT2L
Parent terms: is a Charcot-Marie-Tooth disease type 2; is a autosomal dominant disease
Evidence codes: ISO sequence orthology

Genes annotated directly (1):
- Hspb8 (heat shock protein family B (small) member 8): ISO from OMIM; ISO from ClinVar PMID:15122253
